mediator complex binding (GO:0036033)
Homo sapiens, miEAA, GO Annotations indirect mature

microRNAs (7):
- hsa-miR-1301-3p
- hsa-miR-378a-3p
- hsa-miR-133b
- hsa-miR-506-3p
- hsa-miR-148b-3p
- hsa-miR-200c-3p
- hsa-miR-93-5p
